Organism: Homo sapiens
Source: Human Reference Atlas ASCT+B tables
Organ: peripheral nervous system
References: Sato (2014) http://dx.doi.org/10.1007/s10571-014-0062-9; http://dx.doi.org/10.1007/s10571-014-0062-9

Protein markers (1):
TRPV2

Cell type: nodose ganglion TRPV2 neuron, peripheral nervous system
Located in: inferior vagus X ganglion (nodose ganglion)
